# neuroendocrine tumor

Organism: Xenopus tropicalis
Source: Alliance of Genome Resources disease annotations
Evidence codes: IEA electronic annotation

An endocrine gland cancer that has material basis in neuroendocrine cells.

Associated genes (2):
- calr (calreticulin): implicated via orthology, IEA based on CALR (Hsa)
- daxx (death-associated protein 6): marker via orthology, IEA based on DAXX (Hsa)

Further genes annotated to more specific terms (73):
- atrx (ATRX chromatin remodeler)
- eef2 (eukaryotic translation elongation factor 2, gene 1)
- cdk4 (cyclin-dependent kinase 4)
- chrna9 (cholinergic receptor, nicotinic alpha 9)
- LOC105946102 (synaptotagmin-13-like)
- cd68 (CD68 molecule)
- XB5857568 (provisional ortholog of apolipoprotein A1)
- atm (ATM serine/threonine kinase)
- hspa1l (heat shock protein family A (Hsp70) member 1 like)
- fgfr3 (fibroblast growth factor receptor 3 (achondroplasia, thanatophoric dwarfism))
- tgfbr2 (transforming growth factor beta receptor 2)
- mthfr (methylenetetrahydrofolate reductase (NAD(P)H))
- pbrm1 (polybromo 1)
- met (MET proto-oncogene, receptor tyrosine kinase)
- lamc2 (laminin subunit gamma 2)
- bcl2 (B-cell CLL/lymphoma 2)
- apoa1 (apolipoprotein A-I)
- slit2 (slit guidance ligand 2)
- itgb1 (integrin subunit beta 1)
- hsp70 (heat shock 70kDa protein)
- hspa1b (heat shock protein family A (Hsp70) member 1B)
- LOC100486598 (exportin-5)
- syt13 (synaptotagmin 13)
- prlr (prolactin receptor)
- errfi1 (ERBB receptor feedback inhibitor 1)
- lamb3 (laminin subunit beta 3)
- chrna5 (cholinergic receptor nicotinic alpha 5 subunit)
- eef2.2 (eukaryotic translation elongation factor 2, gene 2)
- foxa1 (forkhead box A1)
- mtor (mechanistic target of rapamycin kinase)
- lama3 (laminin subunit alpha 3)
- hbe1.2 (hemoglobin subunit epsilon gene 2)
- men1 (menin 1)
- hbe1 (hemoglobin subunit epsilon 1)
- hbg2 (hemoglobin subunit gamma 2)
- trpa1 (transient receptor potential cation channel, subfamily A, member 1)
- rictor (RPTOR independent companion of MTOR, complex 2)
- ptk2 (protein tyrosine kinase 2)
- igf1r (insulin like growth factor 1 receptor)
- pik3r1 (phosphoinositide-3-kinase regulatory subunit 1)
- cdkn1b (cyclin-dependent kinase inhibitor 1B (p27, Kip1))
- kmt2d (lysine methyltransferase 2D)
- axin2 (axin 2)
- csf1r (colony stimulating factor 1 receptor)
- XB5745823 (uncharacterized XB5745823)
- rarb (retinoic acid receptor beta)
- acvr1b (activin A receptor type 1B)
- xpo5.2 (exportin 5, gene 2)
- sstr4 (somatostatin receptor 4)
- kdm6a (lysine demethylase 6A)
- ccnd1 (cyclin D1)
- xpo5 (exportin 5)
- skp2 (S-phase kinase-associated protein 2, E3 ubiquitin protein ligase)
- grp (gastrin releasing peptide)
- spa17 (sperm autoantigenic protein 17)
- cdk6 (cyclin-dependent kinase 6)
- e2f1 (E2F transcription factor 1)
- chrnb4 (cholinergic receptor, nicotinic beta 4)
- LOC101735171 (hemoglobin subunit beta-2)
- max (MYC associated factor X)
- rad52 (RAD52 homolog, DNA repair protein)
- chrna3l (cholinergic receptor, nicotinic alpha 3 like)
- ret (ret proto-oncogene)
- serpina10 (serpin peptidase inhibitor, clade A (alpha-1 antiproteinase, antitrypsin), member 10)
- btc (betacellulin)
- LOC108644502 (synaptotagmin-13-like)
- mgmt (O-6-methylguanine-DNA methyltransferase)
- pcsk1 (proprotein convertase subtilisin/kexin type 1)
- fat1 (FAT atypical cadherin 1)
- cyp24a1 (cytochrome P450 family 24 subfamily A member 1)
- slc2a2 (solute carrier family 2 member 2)
- tp73 (tumor protein p73)
- pmp22 (peripheral myelin protein 22)

Identifier: DOID:169
Synonyms: neuroendocrine neoplasm; neuroendocrine tumors
Parent terms: is a endocrine gland cancer; is a neuroectodermal tumor
Child terms with annotated genes: small intestine carcinoid neuroendocrine tumor (8); islet cell tumor (12); neuroendocrine carcinoma (55); intestinal neuroendocrine benign tumor (1); gastrinoma (5)
